ZBTB8A (zinc finger and BTB domain containing 8A)
Homo sapiens, ChEA3 tissue library, cervix

Content: genes co-expressed with the factor in samples of this tissue

Co-expressed genes (300):
HOOK3, ZKSCAN3, HYKK, MCF2L2, ZNF557, MEIOC, TLCD2, TRMT9B, HIF3A, ZNF26, PXMP4, CYP3A5, RPS6KA5, SLC29A4, PLCE1, GPALPP1, CDC20B, XPNPEP3, CTC-479C5.12, NANOG, NEK5, LIN28A, KIN, MRPS17P1, AGO3,
PCBD2, DRC8, TVP23C, KIR3DX1, EYS, SNX27, METTL21A, ZBTB25, PLEKHA3, RBFOX3, CEP43, BBIP1, RP11-307A17.2, ZNF382, IL12RB1, SANBR, CRPPA, EFCAB11, AP003068.18, NOS1, SIRT5, PCSK7, HELB, KCTD19, TRAPPC2,
ZNF426, SCRG1, ZNF397, INO80C, GON4L, OR51E2, CORIN, MAPKAPK5, ZNG1C, AP5S1, LYRM7, PIAS2, TRIM38, ZNF791, RP11-503N18.5, SLC35E3, LY9, CARD8, KLHL33, SPATA17, ZFP14, ANKRD45, ZNF506, ZCCHC4, NDUFV3,
SRSF4, VRK3, WDR31, AP1M1, TOGARAM2, FBXO48, SLC3A1, MAS1, ICA1L, GDNF, VPS26C, MORN3, ZNF891, IBA57, CEP41, MMACHC, ZNF844, NUDT6, RP11-111M22.2, ZBTB8B, AC000367.1, CAPS, SLC16A4, RP11-217O12.1, NOL9,
ZNF660, ZNF200, ARSG, MOGAT3, COMP, RHD, VPS53, PARD6B, HCAR1, YWHAQP5, SLC18A1, NT5DC3, DNAJC24, RNFT2, PPARA, VWA5B1, CSF2RA, TCEANC2, TMEM105, DACT3, ZNF268, HNRNPA1P54, CEACAM8, RAD52, RP11-339B9.1,
ZNF284, RRN3P3, TMEM116, SLC41A2, ZNF814, PCDHB11, KAT7, HRG, ATP8A2, PGM5P2, RNF125, ZBTB3, HLA-DQA1, DPPA4, RPAIN, PLXDC1, ABHD18, THAP5, CRB1, ZNF283, MAB21L3, SHOX, CTSW, SCLY, PTGIR,
RP11-10O17.1, CACNA1A, SUZ12P1, C16orf54, STAG2, PDE11A, FBXL20, ARIH1, RAD51C, DNAL1, MYCBPAP, PSPN, ALPK1, TMEM192, ZNF665, SFI1, CICP27, TRIM13, CEBPZOS, GPATCH2, ALDH2, SAMD12, NAIP, CNDP1, PRKN,
DAPK2, RP11-154D6.2, NPFFR1, NKAP, GPLD1, SLC60A2, HP, DUSP28, DRAXIN, CRX, PPIP5K2, ZNF333, PDE6B, ANGPT2, IL5RA, SLC30A7, CCDC170, TIPE1, RP11-77H9.1, ATCAY, KIAA0586, ZNF546, RP11-38O23.4, RBM23, AICDA,
ZNF483, HEPACAM, SGSM1, ACVR2B, TRPM8, CABYR, CNR2, TCEANC, SMPD3, RSPH10B2, ADAMTSL3, BTBD9, CYP20A1, ZNF570, RSKR, SLC25A16, MYH7B, DNASE1, RHOXF2B, LRRC74B, TRIM72, ZNF619, EXOSC6, INPP5B, FKBP9P1,
AC004386.4, RP11-99E15.3, RPS27P12, ZNF70, ITPRIPL1, RDH5, SCYL3, CACNA1D, C17orf75, RP11-354K4.1, GPR155, TMEM236, C2orf81, RP5-994D16.11, GPR157, PINLYP, ZNF320, HS3ST3B1, RSRC1, SAG, GNG4, PEAK3, ATG10, DNMT3A, RILPL2,
AACS, FAR2P1, ZNF527, PGBD4, C5AR2, SENP5, RP1-296G17.3, SRGAP2B, TMEM68, IYD, CCDC144A, UBTFL9, ZNF414, ZNF688, GATAD1, LIN52, PIGX, MS4A2, ZBTB20, RIPOR2, DAW1, REXO1L1P, SLCO1A2, RP11-91I11.1, ZNF850,
CTD-2245F17.3, HDIP1, MIGA1, SPATA6L, RP11-93O17.2, ANKS1B, MED15P9, NOX4, CENPC, TIMM9P3, FOXP1, KLRD1, ICAM2, PIK3C3, ZNF347, C3orf62, DDX52, RAB12, ZNF568, ZNF280B, ZNF490, ZNF285, ZNF548, GDPGP1, TTC39C
